GO term: phospholipid scramblase activity
Species: Candidozyma auris
Database: Gene Ontology annotations
Description: Catalysis of the movement of phospholipids from one membrane bilayer leaflet to the other, by an ATP-independent mechanism.
Identifier: GO:0017128
Parent terms: is a intramembrane lipid carrier activity
Aspect: molecular function
Evidence codes: IEA electronic annotation

Genes annotated directly (1):
- B9J08_004364: enables, IEA
